# PMC10215985-DataSheet 1.xlsx-Sheet5-BPH DOWN

Organism: Homo sapiens
Source: Enrichr library Rummagene signatures
Set type: gene sets mined from supplementary tables of open-access papers
Resource: https://rummagene.com/

Labelled down (171):
PPP1R1A, EZH1, MYH11, ATP1B2, HOXD13, SGCA, COL17A1, NTRK3, KRT14, F10, LGR6, ANGPTL1, PLP1, KCNAB1, A1BG, CHRDL1, RAB40B, ENO2, CD44, LMOD1, ASPA, KRT23, VSTM4, PTGER2, TSLP,
CAV1, ACTC1, ADA, DTNA, ADAMTS1, WNT2B, GSTM5, CAV2, ITGA6, STAC, SCGB3A1, ECRG4, TMEM200B, PTN, INPP5D, SLFN11, FERMT2, PALLD, CPA6, RARRES2, COL6A1, CYP3A5, FGF18, FGF7, CA3,
RBFOX3, SPON1, CLIP3, ABO, IL10, NRG2, FLT3LG, HOXD10, PGM5, ADRA1A, CLU, RBMS3, MSRB3, HIF3A, FHOD3, SEMA6D, PTGDS, ACTA1, ACACB, BMP4, ANO4, ACHE, CEL, STK33, BMP1,
COL14A1, ITGA8, SLFN13, CXCL12, SNAI2, C1S, TNS1, DCN, CLIP4, SLC14A1, GSTM1, GATA5, TCF21, FXYD1, ITGB3, CD200, FHL1, OGN, RGS9, VGLL3, TMEM132C, C7, EFEMP1, CLMP, TPM2,
RBP1, ANGPT1, COL4A6, TRPC1, ITGB1BP2, ACTG2, SRPX, BDNF, PPARGC1A, SLIT3, PLG, RAB40AL, CAMK1G, ADH1C, GPR161, MYOT, MYL2, PGF, FBLN1, RAB40A, AGER, ATP1A2, RNF112, SMOC1, ADCY5,
CFD, ADH1A, PLAC9, PENK, CPNE5, PMP22, CCDC8, ZFP36L2, WIF1, MMP1, TMLHE, MASP1, S100A6, NRG1, PGR, IRAG1, WFDC1, JAZF1, KCNMA1, C1QL1, RASL12, GNAO1, GPM6B, COL13A1, TMEM100,
LMO3, CCDC80, ACVRL1, MROH7, DPT, ADH1B, ID4, NEXN, CPAP, IP6K3, CPEB1, ITGA5, ACTA2, MET, ANK2, EDNRB, MAL, PLEKHH2, CCND2, IGF1, ELANE

Study: PMC10215985
